Organism: Rattus norvegicus
Source: Rat Genome Database disease ontology annotations
Evidence codes: ISO sequence orthology; ISS sequence or structural similarity

Genes annotated directly (1):
- Sbf2 (SET binding factor 2): ISO from CTD; ISO from OMIM; ISO from ClinVar PMID:12687498; 1 more

Disease: Charcot-Marie-Tooth disease type 4B2
A Charcot-Marie-Tooth disease type 4 that has material basis in mutation in the SBF2 gene.
Identifier: DOID:0110190
Synonyms: Charcot-Marie-Tooth disease, demyelinating, type 4B2; Charcot-Marie-Tooth Disease Type 4B2, with Early-Onset Glaucoma; Charcot-Marie-Tooth Disease, With Focally Folded Myelin Sheaths, Autosomal Recessive, Type 4B2; Charcot-Marie-Tooth neuropathy type 4B2; Charcot-Marie-Tooth neuropathy type 4B2, with early-onset glaucoma; CMT4B2
Parent terms: is a Charcot-Marie-Tooth disease type 4; is a autosomal recessive disease; is a Early-Onset Glaucoma
